# regulation of cell cycle process

Organism: Caenorhabditis elegans
Source: Gene Ontology annotations
Aspect: biological process
Evidence codes: IBA biological aspect of ancestor; IEA electronic annotation; IEP expression pattern

Any process that modulates a cellular process that is involved in the progression of biochemical and morphological phases and events that occur in a cell during successive cell replication or nuclear replication events.

Genes annotated directly (5):
- lin-35 (Retinoblastoma-like protein homolog lin-35): involved in, IEA
- egl-46 (Transcription factor egl-46): involved in, IBA
- daf-16 (Forkhead box protein O): involved in, IEP PMID:17934462
- cul-1 (Cullin-1): involved in, IEA
- hasp-1 (non-specific serine/threonine protein kinase): involved in, IEA

Further genes annotated to more specific terms (204):
cpg-2, cyb-3, csnk-1, phf-10, mig-5, cdc-25.1, prg-1, mrt-2, cdc-25.3, ham-3, swsn-2.2, wee-1.1, pptr-2, dot-1.2, swsn-4, emb-30, dot-1.3, txt-2, kin-18, cdk-2, bir-1, spt-16, osgn-1, swsn-7, mat-1,
mis-12, sel-10, csc-1, cdk-4, atz-1, dpy-28, nhr-67, mig-14, ima-2, cdc-14, Y67D2.5, gei-17, knl-1, szy-4, skr-1, rmif-2, mom-5, zwl-1, bub-3, tost-1, hpr-9, D1053.2, rod-1, elc-1, swsn-1,
bmk-1, gld-2, dot-1.5, eme-1, mat-3, hcp-4, nabp-1, zen-4, cul-2, hcp-3, tofu-6, ppk-1, scc-3, lrr-1, air-1, rpb-6, dot-1.1, oma-2, mre-11, rec-8, lcmt-1, rmh-1, npp-21, cdt-1, klp-7,
dsh-2, fzy-1, gsk-3, sel-13, uri-1, kbp-2, cye-1, let-526, kin-33, ska-3, chk-1, egl-44, nmad-1, phg-1, fem-3, maph-9, htp-1, cyd-1, swsn-9, hpr-17, scc-2, czw-1, chkr-2, syp-2, npp-16,
mel-26, pals-37, lon-1, clk-2, dot-1.4, ska-1, wdr-62, dbl-1, ect-2, efl-1, sds-22, snfc-5, dpff-1, chk-2, cdt-2, knl-3, tipn-1, atx-2, lmn-1, par-4, szy-2, kin-19, abl-1, zfyv-19, htp-2,
sep-1, spdl-1, zyg-1, gen-1, tba-1, cdc-25.4, cdk-1, kbp-5, tbg-1, pab-1, cdk-5, skr-2, cpg-1, Y67D8C.9, apc-11, polh-1, mei-1, sun-1, kbp-1, swsn-6, efa-6, swsn-3, hsr-9, gfi-3, cdc-25.2,
him-6, mus-81, dpl-1, rfip-1, cki-1, san-1, smk-1, ppfr-1, apc-2, kin-34, tres-1, pch-2, fcd-2, such-1, pph-4.1, pid-3, oma-1, him-3, etc-1, erh-2, szy-20, him-19, air-2, Y43D4A.6, lin-23,
zyg-11, met-2, mom-1, ran-3, spat-1, npp-5, ndc-80, rbx-1, plk-2, npp-13, wee-1.3, syx-4, gld-3, npp-7, pam-1, npp-3, apc-1, pbrm-1, npp-20, T12E12.6, bub-1, tba-2, npp-19, tim-1, nekl-4,
T16G12.1, atl-1, psme-3, emb-27

Identifier: GO:0010564
Parent terms: is a regulation of cell cycle
Regulates: regulates cell cycle process
Child terms with annotated genes: regulation of sister chromatid cohesion (1); regulation of mitotic nuclear division (24); regulation of reciprocal meiotic recombination (4); regulation of mitotic spindle pole body separation (4); negative regulation of cell cycle process (75); regulation of centriole-centriole cohesion (5); regulation of cytokinesis (18); regulation of DNA endoreduplication (6); regulation of spindle elongation (8); regulation of cytokinetic process (11); regulation of meiotic nuclear division (16); regulation of mitotic centrosome separation (3); regulation of centrosome cycle (15); regulation of chromosome segregation (60); regulation of attachment of spindle microtubules to kinetochore (12); Wnt signaling pathway, regulating spindle positioning (7); positive regulation of cell cycle process (60); regulation of synaptonemal complex assembly (2); regulation of spindle organization (8); regulation of cell cycle switching, mitotic to meiotic cell cycle (1); regulation of cell cycle phase transition (105); regulation of meiotic DNA double-strand break formation (1); regulation of mitotic chromosome condensation (2); regulation of G1 to G0 transition (2); regulation of meiotic cell cycle process involved in oocyte maturation (8)
